Transcription factor: HOXA10 (homeobox A10)
Species: Homo sapiens
Database: ChEA3 tissue library, colon
Content: genes co-expressed with the factor in samples of this tissue

Co-expressed genes (300):
MANEAL, BZW2, TMEM62, ZNF629, HOXA6, WDR77, SORD2P, ST13, COPRS, YAP1, RPS10, ZNF205, FASTKD4, TUBBP5, IFNWP19, ZNF174, GUSBP4, TBC1D14, SKOR1, RCC1L, ATXN7L3B, UNC119B, UBE2Q2, RPL12, SAPCD2,
ZNF322, TYW3, RITA1, PELI3, C1orf53, EEF2KMT, ELOA, GCSHP5, DNAJC9, GNPNAT1, RCL1, MAZ, HOXA7, FAM187A, LRRC75A, SLC25A12, ZNF768, BEND3, TCP10L, API5, KDM1A, KLHL42, H3C1, LRFN4, ZNF32,
PGAM5, CTD-2116N17.1, EIF6, YY1, RPL37A, IVD, THUMPD3, BRI3BP, RBM15B, RAN, UNG, IMPDH2, OBI1, PPA1, TAF5L, ADAM21, GAPDHS, RP11-309L24.4, NT5DC1, NPM3, RPL18, RPS17, NIPSNAP2, RPL24, ERI3,
EEF1B2, RRM1, AHCY, RP11-496H1.1, CUL4A, DEXI, RPL14, TOMM70, MDH2, POLR1E, RIOX1, CSE1L, KDM4A, EI24, ALX3, FAM27E3, PMPCB, TOMM40, RP11-98J23.2, TBCE, RPL4, ANXA7, LRP3, TSFM, DDN,
CCT6A, CENPB, TRAP1, SEPHS1, RPS21, OR2C3, LSM11, TIMM44, HOXA5, ZFTA, SERGEF, SORD, NUDT15, HOXB9, MRPL35, RPS8, PYURF, SLC30A5, RP11-481A20.10, SCAMP1, BTBD6, RPLP0, WASHC5, MYADML2, EIF3I,
CSPG4P10, RPS24, FOXK2, RP11-27I1.4, ABCF2, RP13-33H18.1, INTS14, RPL13A, SIAH1, IPO5, ALG10, C1QTNF3-AMACR, NOP14, AGBL5, ADCK2, RPL7A, DNASE1L2, GALNT11, HMGB1, NUP133, FAM86C1P, H2AZ1, MYG1, GTF2I, PRIM2,
PFN2, SRP9, RP11-894J14.5, DFFBP1, DUXAP8, RBM4B, ZNF337, RPS18, BMS1, CSNK2A1, NTAQ1, CSNK1A1, GID8, RPL6, VDAC3, FAM20B, WDR5, RPUSD2, LBX2, ADO, SMURF2P1, RYK, RP11-453E17.3, AKR7A2, RP13-512J5.1,
RPL30, HOXA9, INCA1, NARS1, CCDC85C, MAL2, MRPS16, ATMIN, TFDP1, EIF2S3, FAM27B, TOMM22, HMGN4, MRPL37, FAM241B, PTPMT1, EMC9, RPS4X, FLG, SRSF9, NME2, NFYB, OVCA2, PRDM4, FAM91A1,
BEND3P1, DGCR5, PRDX2, RP11-402G3.3, RPS6, CNBP, RP11-55J15.2, UCHL3, ZNF146, CCNQ, RPL29, NBEAP3, RP11-96L14.7, CUL1, RPL22L1, AC243587.1, HMGN2P5, KPNA6, RBFA, RP11-392E22.9, RP11-795F19.5, MTA1, AC093724.2, CTC-459F4.6, TSTD3P,
PRC1, TXNRD3, MRPS26, RPL27, INPP5A, GRHL3, ADGRA3, AKT1, SKIC8, NUTM2A, ZC3HC1, TMPO, PTCHD3P1, RAB28P5, TIMM23, FKBP4, RP11-645C24.4, CDCA7L, ZNF367, CPSF1P1, ZNF48, BP-21264C1.1, DAP3, AGAP5, HDHD5,
TNPO3, FAM86HP, DLG5, HOXB3, CEBPZ, GS1-259H13.13, NUDT14, EIF3D, THAP10, KLHL23, ZNF670, PCBD1, ERH, EIF3E, RRN3, LRPPRC, ABCB10, USP1, RPL5, AC000095.12, ZMYND19, TEX21P, EIF1AX, NCAPD3, EHMT2,
UNC45A, SSRP1, MRPS18B, SFXN4, RPS27A, TUBA3D, ACAD9, RPL19, CHTOP, DIS3L, LL22NC03-80A10.6, JAKMIP3, POLR2M, MTIF2, RP11-96C23.11, POLR3H, RTL6, CTDSPL, RANBP1, NDUFB9, PPP1R26, LRP8, NEURL4, RP11-702H23.2, CCDC192
